# 12782583-Table3

Organism: Homo sapiens
Source: Harmonizome dataset GeneSigDB Published Gene Signatures
Set type: PubMedID
Association: gene-PubMedID associations by PubMedID of publication reporting gene signature
Measurement: association by data aggregation

Genes (142):
- ABCC1 (ATP binding cassette subfamily C member 1 (ABCC1 blood group))
- ACSL3 (acyl-CoA synthetase long chain family member 3)
- ADRB2 (adrenoceptor beta 2)
- AKAP12 (A-kinase anchoring protein 12)
- ARL6IP1 (ARL6 interacting reticulophagy regulator 1)
- ARPC1B (actin related protein 2/3 complex subunit 1B)
- ASAP2 (ArfGAP with SH3 domain, ankyrin repeat and PH domain 2)
- ATF3 (activating transcription factor 3)
- AURKA (aurora kinase A)
- BCL3 (BCL3 transcription coactivator)
- BTG1 (BTG anti-proliferation factor 1)
- BTG2 (BTG anti-proliferation factor 2)
- BUB1 (BUB1 mitotic checkpoint serine/threonine kinase)
- C12orf57 (chromosome 12 open reading frame 57)
- CAMK2D (calcium/calmodulin dependent protein kinase II delta)
- CBX5 (chromobox 5)
- CCNB1 (cyclin B1)
- CCNE1 (cyclin E1)
- CCR2 (C-C motif chemokine receptor 2)
- CD200 (CD200 molecule)
- CD83 (CD83 molecule)
- CDKN1A (cyclin dependent kinase inhibitor 1A)
- CFLAR (CASP8 and FADD like apoptosis regulator)
- CHD1 (chromodomain helicase DNA binding protein 1)
- CHD3 (chromodomain helicase DNA binding protein 3)
- CITED2 (Cbp/p300 interacting transactivator with ED-rich tail 2)
- CLP1 (cleavage factor polyribonucleotide kinase subunit 1)
- COCH (cochlin)
- COP1 (COP1 E3 ubiquitin ligase)
- CSF3R (colony stimulating factor 3 receptor)
- CSNK1G2 (casein kinase 1 gamma 2)
- CSTF1 (cleavage stimulation factor subunit 1)
- CTCF (CCCTC-binding factor)
- CTSW (cathepsin W)
- CYB5B (cytochrome b5 type B)
- DDB2 (damage specific DNA binding protein 2)
- DUSP5 (dual specificity phosphatase 5)
- E2F3 (E2F transcription factor 3)
- EFNB1 (ephrin B1)
- EGR1 (early growth response 1)
- EGR3 (early growth response 3)
- ENG (endoglin)
- EPOR (erythropoietin receptor)
- ERBB3 (erb-b2 receptor tyrosine kinase 3)
- ESS2 (ess-2 spliceosome associated protein)
- FAM3C (FAM3 metabolism regulating signaling molecule C)
- FAS (Fas cell surface death receptor)
- FOSB (FosB proto-oncogene, AP-1 transcription factor subunit)
- FUBP1 (far upstream element binding protein 1)
- GART (phosphoribosylglycinamide formyltransferase, phosphoribosylglycinamide synthetase, phosphoribosylaminoimidazole synthetase)
- GBP1 (guanylate binding protein 1)
- GDF15 (growth differentiation factor 15)
- GLS (glutaminase)
- GNL3 (G protein nucleolar 3)
- GPX1 (glutathione peroxidase 1)
- GTF2H2 (general transcription factor IIH subunit 2)
- HDAC2 (histone deacetylase 2)
- HLA-DQA1 (major histocompatibility complex, class II, DQ alpha 1)
- HLA-E (major histocompatibility complex, class I, E)
- HMGN2 (high mobility group nucleosomal binding domain 2)
- HMGXB4 (HMG-box containing 4)
- HMMR (hyaluronan mediated motility receptor)
- HNRNPK (heterogeneous nuclear ribonucleoprotein K)
- HS3ST1 (heparan sulfate-glucosamine 3-sulfotransferase 1)
- HSPA1B (heat shock protein family A (Hsp70) member 1B)
- HSPA1L (heat shock protein family A (Hsp70) member 1 like)
- HSPA8 (heat shock protein family A (Hsp70) member 8)
- HSPD1 (heat shock protein family D (Hsp60) member 1)
- ID2 (inhibitor of DNA binding 2)
- IRS1 (insulin receptor substrate 1)
- ISG15 (ISG15 ubiquitin like modifier)
- ITGA2 (integrin subunit alpha 2)
- JMJD1C (jumonji domain containing 1C)
- JUNB (JunB proto-oncogene, AP-1 transcription factor subunit)
- KIAA0040 (KIAA0040)
- KLF6 (KLF transcription factor 6)
- LETM1 (leucine zipper and EF-hand containing transmembrane protein 1)
- MAP2K5 (mitogen-activated protein kinase kinase 5)
- MAST1 (microtubule associated serine/threonine kinase 1)
- MAT2A (methionine adenosyltransferase 2A)
- MBNL2 (muscleblind like splicing regulator 2)
- MCL1 (MCL1 apoptosis regulator, BCL2 family member)
- MDM2 (MDM2 proto-oncogene)
- MED13L (mediator complex subunit 13L)
- MGST2 (microsomal glutathione S-transferase 2)
- MPND (MPN domain containing)
- MSH2 (mutS homolog 2)
- MYC (MYC proto-oncogene, bHLH transcription factor)
- NECTIN3 (nectin cell adhesion molecule 3)
- NFATC4 (nuclear factor of activated T cells 4)
- NINJ1 (ninjurin 1)
- NNAT (neuronatin)
- NR2F1 (nuclear receptor subfamily 2 group F member 1)
- NUP153 (nucleoporin 153)
- PDE4B (phosphodiesterase 4B)
- PHC2 (polyhomeotic homolog 2)
- PHKG1 (phosphorylase kinase catalytic subunit gamma 1)
- PLK1 (polo like kinase 1)
- PLK2 (polo like kinase 2)
- PLK3 (polo like kinase 3)
- PMAIP1 (phorbol-12-myristate-13-acetate-induced protein 1)
- PNP (purine nucleoside phosphorylase)
- PPM1D (protein phosphatase, Mg2+/Mn2+ dependent 1D)
- PPP3CA (protein phosphatase 3 catalytic subunit alpha)
- PRKAR2B (protein kinase cAMP-dependent type II regulatory subunit beta)
- PRNP (prion protein (Kanno blood group))
- PSEN2 (presenilin 2)
- PTK2 (protein tyrosine kinase 2)
- PTP4A1 (protein tyrosine phosphatase 4A1)
- PUM1 (pumilio RNA binding family member 1)
- PUM2 (pumilio RNA binding family member 2)
- RAB9A (RAB9A, member RAS oncogene family)
- RALY (RALY heterogeneous nuclear ribonucleoprotein)
- RPS2 (ribosomal protein S2)
- S100A4 (S100 calcium binding protein A4)
- SAC3D1 (SAC3 domain containing 1)
- SELP (selectin P)
- SFPQ (splicing factor proline and glutamine rich)
- SIVA1 (SIVA1 apoptosis inducing factor)
- SLC2A1 (solute carrier family 2 member 1)
- SLC7A5 (solute carrier family 7 member 5)
- SMAD6 (SMAD family member 6)
- SOX4 (SRY-box transcription factor 4)
- SP3 (Sp3 transcription factor)
- STK39 (serine/threonine kinase 39)
- TAGLN2 (transgelin 2)
- TANK (TRAF family member associated NFKB activator)
- TAP1 (transporter 1, ATP binding cassette subfamily B member)
- TLX1 (T cell leukemia homeobox 1)
- TMSB4X (thymosin beta 4 X-linked)
- TP53 (tumor protein p53)
- TP53I3 (tumor protein p53 inducible protein 3)
- TRAP1 (TNF receptor associated protein 1)
- TRIO (trio Rho guanine nucleotide exchange factor)
- TST (thiosulfate sulfurtransferase)
- TXNDC17 (thioredoxin domain containing 17)
- UBE2B (ubiquitin conjugating enzyme E2 B)
- USP1 (ubiquitin specific peptidase 1)
- USP10 (ubiquitin specific peptidase 10)
- VCL (vinculin)
- XPO6 (exportin 6)
- ZER1 (zyg-11 related cell cycle regulator)

Study: PMID:12782583
Link: http://genesigdb.org/genesigdb/signaturedetail.jsp?signatureId=12782583-Table3
